Gene list: response to endoplasmic reticulum stress (GO:0034976)
Species: Caenorhabditis elegans
Database: WormEnrichr library GO Biological Process AutoRIF
Set type: genes linked to the term through PubMed papers that mention both

Genes (90):
- act-5 (Actin)
- ntp-1 (Nucleoside-triphosphatase ntp-1)
- abu-11 (Activated in Blocked Unfolded protein response)
- uda-1 (Nucleoside-diphosphatase uda-1)
- xbp-1 (X-box-binding protein 1)
- mev-1 (Succinate dehydrogenase cytochrome b560 subunit, mitochondrial)
- rnst-2 (Ribonuclease T2 protein rnst-2)
- xpb-1 (General transcription and DNA repair factor IIH helicase/translocase subunit XPB)
- aak-2 (5'-AMP-activated protein kinase catalytic subunit alpha-2)
- ubql-1 (Ubiquilin)
- ced-10 (Ras-related protein ced-10)
- ero-1 (Endoplasmic oxidoreductin;Endoplasmic reticulum oxidoreductin-1)
- hsp-16.1 (Heat shock protein Hsp-16.1/Hsp-16.11)
- exos-3 (Exosome complex component RRP40)
- mogs-1 (Mannosyl-oligosaccharide glucosidase)
- lrk-1 (Leucine-rich repeat serine/threonine-protein kinase 1)
- crt-1 (Calreticulin)
- sel-1 (S5 DRBM domain-containing protein)
- pdi-2 (Protein disulfide-isomerase 2)
- enpl-1 (Endoplasmin homolog)
- hsp-16.2 (Heat shock protein hsp-16.2;SHSP domain-containing protein)
- pgp-3 (Multidrug resistance protein pgp-3)
- hsp-4 (Endoplasmic reticulum chaperone BiP homolog;Heat shock 70 kDa protein D)
- abu-15 (Activated in Blocked Unfolded protein response)
- hif-1 (Hypoxia-inducible factor 1;PAS domain-containing protein)
- smg-1 (Serine/threonine-protein kinase smg-1)
- icd-1 (Transcription factor BTF3 homolog)
- hsp-3 (Heat shock 70 kDa protein C)
- alfa-1 (ALS/FTD Associated gene homolog)
- uggt-2 (UDP-glucose:Glycoprotein Glucosyltransferase)
- disl-2 (DIS3-like exonuclease 2)
- rab-7 (Ras-related protein Rab-7a)
- octr-1 (G-protein coupled receptors family 1 profile domain-containing protein)
- manf-1 (Mesencephalic astrocyte-derived neurotrophic factor homolog)
- smg-4 (UPF3 domain-containing protein)
- daf-2 (Insulin-like receptor subunit beta;Protein kinase domain-containing protein;receptor protein-tyrosine kinase)
- rpl-37A (Large ribosomal subunit protein eL43)
- pek-1 (Eukaryotic translation initiation factor 2-alpha kinase pek-1)
- asna-1 (ATPase asna-1)
- mrpl-36 (Ribosomal protein)
- mlc-4 (Myosin regulatory light chain)
- lig-4 (DNA ligase IV)
- egl-9 (Hypoxia-inducible factor prolyl hydroxylase)
- jamp-1 (JNK1/MAPK8-associated membrane protein homolog)
- lin-13 (Zinc finger protein lin-13)
- rme-2 (EGF-like domain-containing protein)
- gst-35 (glutathione transferase)
- lin-35 (Retinoblastoma-like protein homolog lin-35)
- rnf-121 (E3 ubiquitin ligase rnf-121)
- atfs-1 (Stress activated transcription factor atfs-1)
- gst-4 (Glutathione S-transferase 4)
- chc-1 (putative clathrin heavy chain 1)
- skr-5 (Skp1-related protein)
- skn-1 (BZIP domain-containing protein;Protein skinhead-1)
- hsp-70 (Heat shock protein 70)
- sqst-1 (ZZ-type domain-containing protein)
- hlh-30 (Helix-loop-helix protein 30)
- fmo-2 (Flavin-containing monooxygenase)
- hpl-2 (Chromobox protein homolog hpl-2)
- rsks-1 (Ribosomal protein S6 kinase beta)
- bec-1 (Beclin homolog)
- mig-23 (Nucleoside-diphosphatase mig-23)
- pat-3 (Integrin beta pat-3)
- mdt-15 (Mediator of RNA polymerase II transcription subunit 15)
- ruvb-2 (RuvB-like 2)
- sod-3 (Superoxide dismutase)
- rnf-1 (RING-type domain-containing protein)
- daf-22 (Non-specific lipid-transfer protein-like 2)
- sel-11 (E3 ubiquitin-protein ligase hrd-1)
- apy-1 (Apyrase apy-1)
- pdi-3 (Protein disulfide-isomerase)
- cnx-1 (Calnexin)
- daf-28 (uncharacterized protein)
- gfat-1 (glutamine--fructose-6-phosphate transaminase (isomerizing))
- abu-1 (Activated in Blocked Unfolded protein response)
- gcn-2 (Eukaryotic translation initiation factor 2-alpha kinase gcn-2)
- uggt-1 (UDP-Glucose Glycoprotein glucosylTransferase)
- smg-6 (PIN domain-containing protein;PINc domain-containing protein)
- dyn-1 (Dynamin)
- sir-2.1 (NAD-dependent protein deacetylase sir-2.1)
- atf-6 (Transcription factor atf-6 homolog)
- smo-1 (Small ubiquitin-related modifier)
- F46C5.9 (WD_REPEATS_REGION domain-containing protein)
- kgb-1 (GLH-binding kinase 1)
- eat-2 (Neuronal acetylcholine receptor subunit eat-2)
- apl-1 (Amyloid-beta-like protein)
- daf-16 (Forkhead box protein O)
- hsp-6 (Heat shock protein hsp-6)
- algn-8 (Dolichyl pyrophosphate Glc1Man9GlcNAc2 alpha-1,3-glucosyltransferase)
- gcs-1 (Glutamate--cysteine ligase)
